# sugar transmembrane transporter activity

Organism: Mus musculus
Source: Gene Ontology annotations
Aspect: molecular function
Evidence codes: IBA biological aspect of ancestor; IEA electronic annotation; ISS sequence or structural similarity

Enables the transfer of a sugar from one side of a membrane to the other. A sugar is any member of a class of sweet, water-soluble, crystallizable carbohydrates, which are the monosaccharides and smaller oligosaccharides.

Genes annotated directly (1):
- Slc50a1 (solute carrier family 50 (sugar transporter), member 1): enables, IEA; ISS; IBA

Further genes annotated to more specific terms (23):
Slc45a2, Slc5a10, Slc23a1, Slc2a4, Slc5a2, Slc2a10, Slc5a3, Slc2a9, Slc2a3, Slc60a2c, Slc45a1, Slc5a4a, Slc2a1, Slc5a4b, Slc2a8, Slc5a9, Slc2a5, Slc5a11, Slc2a7, Slc2a2, Slc5a1, Slc23a2, Slc2a12

Identifier: GO:0051119
Parent terms: is a carbohydrate transmembrane transporter activity
Child terms with annotated genes: monosaccharide transmembrane transporter activity (23)
